Organism: Homo sapiens
Source: Harmonizome dataset HMDB Metabolites of Enzymes
Set type: metabolite
Association: protein-metabolite associations by manual literature curation
Measurement: association by literature curation

Genes (34):
- APOA5 (apolipoprotein A5)
- CEL (carboxyl ester lipase)
- APOB (apolipoprotein B)
- PLB1 (phospholipase B1)
- PNPLA3 (patatin like domain 3, 1-acylglycerol-3-phosphate O-acyltransferase)
- LIPG (lipase G, endothelial type)
- APOC3 (apolipoprotein C3)
- MGLL (monoglyceride lipase)
- P4HB (prolyl 4-hydroxylase subunit beta)
- CPT1A (carnitine palmitoyltransferase 1A)
- APOA1 (apolipoprotein A1)
- MTTP (microsomal triglyceride transfer protein)
- MOGAT1 (monoacylglycerol O-acyltransferase 1)
- CPT1B (carnitine palmitoyltransferase 1B)
- MOGAT3 (monoacylglycerol O-acyltransferase 3)
- PNPLA4 (patatin like domain 4, phospholipase and triacylglycerol lipase)
- PNLIPRP2 (pancreatic lipase related protein 2 (gene/pseudogene))
- DGAT1 (diacylglycerol O-acyltransferase 1)
- LPL (lipoprotein lipase)
- CES1 (carboxylesterase 1)
- PNLIPRP1 (pancreatic lipase related protein 1)
- LIPA (lipase A, lysosomal acid type)
- MOGAT2 (monoacylglycerol O-acyltransferase 2)
- APOA4 (apolipoprotein A4)
- APOE (apolipoprotein E)
- LIPF (lipase F, gastric type)
- SLC27A1 (solute carrier family 27 member 1)
- DGAT2 (diacylglycerol O-acyltransferase 2)
- PNLIP (pancreatic lipase)
- LIPE (lipase E, hormone sensitive type)
- LIPC (lipase C, hepatic type)
- CD36 (CD36 molecule (CD36 blood group))
- CPT2 (carnitine palmitoyltransferase 2)
- CETP (cholesteryl ester transfer protein)

Gene list: TG(14:0/20:4(5Z,8Z,11Z,14Z)/20:4(5Z,8Z,11Z,14Z))
Link: http://www.hmdb.ca/metabolites/HMDB42650
